neurodegeneration
Mus musculus (genes given as human orthologs), Harmonizome dataset MPO Gene-Phenotype Associations

a retrogressive impairment of function or destruction of neural tissue (Mammalian Phenotype Ontology, MP_0002229)

Link: http://www.informatics.jax.org/searches/Phat.cgi?id=MP:0002229
Set type: phenotype
Association: gene-phenotype associations from phenotyping studies of knockout mice
Measurement: association by various assays depending on phenotype

Genes (303):
AARS1, ABCA4, ABCB1, ABCD1, ABCD2, ADGRV1, AFF1, AFG3L2, AGA, AGTPBP1, AHI1, AIFM1, AIPL1, ALG10, ALS2, ANK1, ANK3, APAF1, APOE, AR, ARCN1, ARSA, ARSB, ASIC3, ASPA,
ATCAY, ATM, ATOH1, ATP1B2, ATP2B2, ATP7B, ATP8A2, ATP8B1, ATRN, ATXN7, BARHL1, BCL2, C1QTNF5, CACNA1A, CACNA1D, CACNA1F, CACNA2D2, CASP3, CAV1, CCDC66, CCL13, CCR2, CD40LG, CDH23, CDKN2D,
CELSR1, CEP290, CERS1, CHM, CHP1, CISD2, CLCN1, CLCN2, CLCN3, CLCN7, CLDN11, CLDN14, CLDN9, CLIC5, CLN6, CLN8, CLP1, CNGB1, CNGB3, CNP, CNTF, COMMD3-BMI1, COQ9, CP, CROCC,
CRX, CTF1, CTSD, DCR, DCTN1, DNAJC5, DOCK3, DST, DYNC1H1, EDARADD, EDNRB, EEF1A2, ELOVL4, EN1, EPG5, EPM2A, ERBB3, ERCC8, ESPN, ESR2, FASLG, FBXO2, FIG4, FLT1, FSHR,
FZD4, GABRA5, GABRB2, GABRB3, GALC, GARS1, GATA3, GCDH, GFI1, GIGYF2, GJA10, GJB6, GJC2, GLB1, GLI3, GNGT1, GNPTAB, GPHN, GPR37, GPX1, GRIA2, GRID1, GRID2, GRK1, GRXCR1,
GUCA1A, GUCY2D, HAP1, HERC1, HEXB, HLTF, HPCA, HPRT1, HSD17B4, HTRA2, HTT, IDUA, IGHMBP2, INPP4A, IREB2, KCNJ10, KCNMA1, KCNQ1, KCNQ4, KIF1A, KIT, KL, KLC1, LGI1, LGR4,
LHFPL5, LOC102723475, LOXHD1, LPCAT1, LPIN1, LRAT, LRP5, LRP8, LRSAM1, LRTOMT, LTN1, LYNX1, MAG, MAN2C1, MARCHF7, MARVELD2, MAVS, MCOLN3, MERTK, MFRP, MFSD8, MGRN1, MIR96, MITF, MPV17,
MPZ, MSRB3, MTMR2, MYO3A, MYO6, MYO7A, NAGLU, NDP, NDRG1, NDUFS4, NEFH, NEFM, NFE2L2, NGFR, NKX6-2, NMNAT2, NOS2, NPAS4, NPC1, NPC2, NPHP4, NTRK2, NTRK3, OGG1, OPA3,
PARL, PAX8, PCDH15, PDE6A, PDE6B, PDE6C, PEX1, PEX13, PFDN5, PITPNA, PLA2G6, PLP1, PMP22, POLG, POU4F2, POU4F3, PPARGC1A, PPT1, PRKN, PRNP, PROM1, PRSS56, PSAP, PSEN1, PTPRQ,
QKI, RB1, RBP3, RD3, RDX, REEP1, RELN, RHO, ROM1, RORA, RP1, RP1L1, RPE65, RPGR, RPGRIP1, S1PR2, SBF2, SCARB2, SCN8A, SCYL1, SH3TC2, SIL1, SLC12A6, SLC12A7, SLC18A2,
SLC19A2, SLC1A3, SLC26A4, SLC26A5, SLC4A7, SLC6A6, SLC8A3, SLC9A1, SMPD1, SOD1, SOD2, SORL1, SOX10, SOX2, SPG7, SPTBN2, SPTBN4, SRR, SRRM4, STAMBP, STMN1, STUB1, STXBP1, SUN1, SYNE4,
SYNJ2, TBCE, THRB, TMC1, TMIE, TMPRSS3, TP73, TPP1, TRIM2, TTPA, TUB, TULP1, UBB, UBE4B, UCHL1, UCHL3, USH1C, USH1G, USH2A, USP14, VAC14, VCP, VEGFA, VEGFB, VIM,
VLDLR, VPS54, WHRN
